Phenotype: resistance to chemicals (Calcofluor White)
Species: Saccharomyces cerevisiae S288C
Database: Saccharomyces Genome Database phenotype annotations
Parent terms: is a resistance to chemicals

Genes whose perturbation gives this phenotype (1):
- PBR1 (putative oxidoreductase): conditional, classical genetics, permissive temperature (25°C), CFW hypersensitive, an indicator of cell wall defects PMID:42441850
